Gene list: PMC3132554__F2
Species: Homo sapiens
Database: Harmonizome dataset PFOCR Pathway Figure Associations 2023
Description: Small-molecule inhibitors of the PI3K signaling network (Pathway Figure Optical Character Recognition, )
Study: PMC3132554
Link: https://pfocr.wikipathways.org/figures/PMC3132554__F2.html
Set type: pathway

Genes (8):
PTEN, RHEB, TSC2, CASP9, PDK1, BAD, TSC1, MDM2
